drug dependence
Homo sapiens, DISEASES (Jensen lab), knowledge channel; confidence from 1 to 5

A substance dependence that involves the continued use of drugs despite problems related to use of the substance.

Identifier: DOID:9974
Synonyms: drug addiction
Parent terms: is a substance dependence
Child terms with annotated genes: opiate dependence (19)

Genes annotated directly: confidence 5, MedlinePlus (19):
BDNF, PNOC, OPRD1, DRD3, DRD2, CYP2B6, FKBP5, CSNK1E, HTR1B, DRD4, AVPR1A, ABCB1, GAD1, OPRM1, PDYN, COMT, GAL, GRIN2A, GABRG1
